Organism: Xenopus tropicalis
Source: Gene Ontology annotations
Aspect: biological process
Evidence codes: IBA biological aspect of ancestor; ISS sequence or structural similarity

Genes annotated directly (3):
- abhd12 (abhydrolase domain containing 12): acts upstream of or within, ISS | involved in, IBA
- abhd12b (abhydrolase domain containing 12B): involved in, IBA
- abhd16a (abhydrolase domain containing 16A): involved in, IBA

GO term: phosphatidylserine catabolic process
The chemical reactions and pathways resulting in the breakdown of phosphatidylserines, any of a class of glycerophospholipids in which the phosphatidyl group is esterified to the hydroxyl group of L-serine.
Identifier: GO:0006660
Synonyms: phosphatidylserine breakdown; phosphatidylserine catabolism; phosphatidylserine degradation
Parent terms: is a phosphatidylserine metabolic process; is a modified amino acid catabolic process; is a glycerophospholipid catabolic process
